Organism: Rattus norvegicus
Source: miEAA, GO Annotations indirect mature

microRNAs (6):
- rno-miR-150-5p
- rno-miR-203a-3p
- rno-miR-29a-3p
- rno-miR-29b-3p
- rno-miR-34a-3p
- rno-miR-34a-5p

microRNA set: cardiac vascular smooth muscle cell development (GO:0060948)
